Organism: Caenorhabditis elegans
Source: Gene Ontology annotations
Aspect: biological process
Evidence codes: IBA biological aspect of ancestor; IEA electronic annotation

Genes annotated directly (3):
- C14B9.10 (Complex III subunit 9): involved in, IEA
- dlat-1 (Dihydrolipoyllysine-residue acetyltransferase component of pyruvate dehydrogenase complex, mitochondrial): involved in, IEA
- ctc-1: involved in, IEA; IBA

Genes annotated directly: involved in, IBA (4):
ND1, ND4, nduf-7, sdhb-1

Further genes annotated to more specific terms (97):
C50D2.7, ND3, fum-1, ndfl-4, ndua-8, cox-5B, lpd-5, aldo-2, pgk-1, cox-7C, ipgm-1, isp-1, asg-2, nuo-3, tpi-1, nduf-6, sucl-2, cox-6A, ND6, nuo-1, hxk-1, pdha-1, nduv-2, ndub-3, ctc-3,
hpo-18, ndub-2, ogdh-1, idhb-1, idh-2, pfk-1.1, R53.4, idh-1, gpd-3, ND2, cyc-2.2, ndua-1, nuo-4, cox-4, T02H6.11, ndua-2, gpi-1, ndua-7, Y57A10A.29, enol-1, cyc-1, CYTB, pfk-1.2, ndua-5, aco-2,
R04F11.2, gpd-2, ndus-8, C16A3.5, aldo-1, mev-1, nuo-5, ctc-2, sdha-1, suca-1, clk-1, sdhd-1, ucr-11, gpd-4, idhg-1, sucl-1, cts-1, idha-1, cyc-2.1, F45H10.2, idhg-2, ND5, gas-1, pdhb-1, atp-3,
T27E9.2, nduf-2.2, nuo-2, asg-1, mdh-2, nduf-5, sdha-2, gpd-1, dlst-1, ndua-13, dlat-2, pyk-1, R07E4.3, cox-5A, hxk-3, mdh-1, ndub-6, atp-2, sucg-1, pyk-2, hxk-2, nduc-2

GO term: aerobic respiration
The enzymatic release of energy from inorganic and organic compounds (especially carbohydrates and fats) which requires oxygen as the terminal electron acceptor.
Identifier: GO:0009060
Parent terms: is a cellular respiration
Child terms with annotated genes: pyruvate decarboxylation to acetyl-CoA (4); glycolytic process (19); tricarboxylic acid cycle (23); oxidative phosphorylation (63); aerobic electron transport chain (55)
